microRNA set: NONHSAG051552
Species: Homo sapiens
Database: miEAA, NPInter mature

microRNAs (4):
hsa-miR-760 hsa-miR-3064-3p hsa-miR-6504-3p hsa-miR-149-3p
